combined oxidative phosphorylation deficiency 31
Drosophila melanogaster, Alliance of Genome Resources disease annotations

A combined oxidative phosphorylation deficiency characterized by global developmental delay, severe hypotonia, and left ventricular non-compaction that has material basis in homozygous or compound heterozygous mutation in the MIPEP gene on chromosome 13q12.12.

Identifier: DOID:0111488
Synonyms: COXPD31; lethal left ventricular non-compaction-seizures-hypotonia-cataract-developmental delay syndrome; MIPEP-related condition
Parent terms: is a autosomal recessive disease; is a combined oxidative phosphorylation deficiency
Evidence codes: IEA electronic annotation

Associated genes (1):
- CG7791 (uncharacterized protein): implicated via orthology, IEA based on MIPEP (Hsa)
